Organism: Mus musculus
Source: MSigDB 2026.2.Mm, Mammalian Phenotype Ontology

Members (10):
- Otc (ornithine transcarbamylase)
- Stam (signal transducing adaptor molecule (SH3 domain and ITAM motif) 1)
- Hmga2 (high mobility group AT-hook 2)
- Bmal1 (basic helix-loop-helix ARNT like 1)
- Sptbn4 (spectrin beta, non-erythrocytic 4)
- Atp7a (ATPase, copper transporting, alpha polypeptide)
- Ada (adenosine deaminase)
- Usp14 (ubiquitin specific peptidase 14)
- Serpinc1 (serine (or cysteine) peptidase inhibitor, clade C (antithrombin), member 1)
- Ggt1 (gamma-glutamyltransferase 1)

Gene list: MP_PRIAPISM
prolonged penile erection, often painful and without sexual desire
Exact source: MP:0003415
